# RYBP

Organism: Homo sapiens
Source: miEAA, NPInter mature

microRNAs (14):
hsa-miR-1283, hsa-miR-450b-3p, hsa-miR-217-5p, hsa-miR-944, hsa-miR-509-3-5p, hsa-miR-146a-3p, hsa-miR-125b-5p, hsa-miR-548p, hsa-miR-590-3p, hsa-miR-129-2-3p, hsa-miR-511-5p, hsa-miR-509-3p, hsa-miR-4282, hsa-miR-545-3p
